Organism: Homo sapiens
Source: Harmonizome dataset HuGE Navigator Gene-Phenotype Associations
Set type: phenotype
Association: gene-phenotype associations by automated GWAS curation
Measurement: genetic association by text-mining

Genes (269):
BACH1, TRDMT1, RGCC, PRKCB, IL6, CTNNB1, HSD17B4, BRCA1, IGFBP3, MTRR, ACVR2A, HLA-DQB1, CDKN2A, GHR, SRSF2, DDB2, SRA1, FANCF, CDKN1A, MIMS2, ATM, NCOR1, HFE, U2AF1, NME1,
KIR2DS2, MSH4, ERCC4, ICAM1, VDR, KIR2DL5B, MAD1L1, TERT, CYP19A1, HDAC1, PTGIS, SMAD3, FSHB, SF3B1, MSH2, ABO, SRD5A2, ESR1, CAV1, PTGER1, KIR2DL5A, MLH3, DNMT3A, HRAS, RAD52,
ALOX5, KIR2DS4, HLA-DRB1, FMR1, AMHR2, GADD45G, CYP1A1, PBRM1, AMH, UIMC1, IL10, E2F1, BRCA2, XPC, PPARD, ESRRA, KIR2DS1, LIG3, RAD51, MMP12, RAD51B, KLK10, ALOXE3, TBXA2R, RAD50,
ERCC5, GNRH1, KIR2DL3, LIG4, LHCGR, PTEN, F2, NOD2, CYP3A5, BRIP1, PTGER3, CYP2E1, KIR2DS5, NFKB1, KIR2DP1, UGT1A6, PIK3CA, MSH3, MUC1, PPARG, CHEK1, FANCC, IL1R1, INHBB, HDAC2,
FASLG, AR, XRCC4, TGFB1, PMS2, CYP1A2, INHBA, APC, MAL, PGR, BTRC, FANCA, MDM2, PARP2, ERCC2, HSD17B1, PTGES2, IGFBP1, GSTM1, CHL1, CYSLTR1, PMS1, CYP3A7, IL18, FILIP1L,
HELLS, BPIFC, AGER, CYP2C8, ERCC1, ERCC3, LIG1, UGT2A3, NBN, INHBC, TNF, AKTIP, KIR3DL2, KIR2DL4, CDKN1B, INHA, GSTP1, PTGDR, XRCC6, NRIP1, KIR3DP1, APOBEC3A, COMT, NCOA1, TP53I3,
RAD51C, KIR3DS1, ZFP36L1, KIR2DS3, ERBB2, CASP8, HLA-DQA1, CASP5, HLA-A, FAS, DNMT3L, IGF2, IGF2R, CCNE1, F5, IGF1R, INS, CHEK2, ERCC6, RBBP8, APEX1, MT-ND4, SRD5A1, IL27, PTGS1,
CYLD, KIR3DL3, KIR3DL1, PLEKHM1, PTGS2, CYP2C9, MRE11, MBL2, PIK3C2A, EPHX1, XRCC2, BRAF, CYP17A1, MLH1, INSR, EXO1, GALNT1, CYP3A4, GEMIN4, FANCD2, GADD45B, FANCG, KMT5A, XPO5, ALOX15B,
LUM, CCND1, GSTT1, KRAS, EGF, DHFR, DROSHA, CLPTM1L, ATR, ABCB1, ARHGAP27, CYP27B1, GNRH2, PRDM2, DNMT3B, ACVR1, MTHFR, DNMT1, AKT2, MUC16, FUCA1, VEGFA, SOD2, PARP1, XRCC5,
PON1, NCOA3, CYP2A6, ESR2, MTR, TBXAS1, E2F2, ALOX12B, AXIN2, BAP1, XRCC3, IGF1, IL1A, DCN, BARD1, LTB4R, GRB10, RUVBL1, TYMS, SHBG, GADD45A, FANCE, MSH6, EP300, EGFR,
STAG3, DDX20, NOS2, HLA-C, F13A1, TP53, KIR2DL1, MMS19, COL18A1, AIFM2, KIR2DL2, LIN28A, GTF2I, XRCC1, CDKN1C, MMP13, GNRHR, LIN28B, IGFBP2

Set: Neoplasms, Glandular and Epithelial
